# Bloom syndrome

Organism: Saccharomyces cerevisiae S288C
Source: Alliance of Genome Resources disease annotations
Evidence codes: IEA electronic annotation; IMP mutant phenotype; ISS sequence or structural similarity

A syndrome characterized by sun sensitivity, short stature, predisposition to the development of cancer and genomic instability.

Associated genes (3):
- SGS1 (ATP-dependent DNA helicase SGS1): implicated, IMP PMID:29042409; IMP PMID:30916344; ISS based on BLM (Hsa) PMID:10069810; 5 more | implicated via orthology, IEA based on BLM (Hsa), Blm (Dme), Blm (Mmu), him-6 (Cel)
- DNA2 (bifunctional ATP-dependent DNA helicase/ssDNA endodeoxyribonuclease DNA2): implicated, ISS based on BLM (Hsa), DNA2 (Hsa) PMID:12826610
- MMS21 (SUMO ligase MMS21): implicated via orthology, IEA based on Nsmce2 (Mmu)

Identifier: DOID:2717
Synonyms: BLM; BLM-RELATED CONDITION; Bloom's syndrome; Bloom-Torre-Machacek syndrome; BLS; BS
Parent terms: is a autosomal recessive disease; is a DNA Repair-Deficiency Disorders; is a Microcephaly, Growth Restriction, and Increased Sister Chromatid Exchange
